# Palpebral thickening

Organism: Homo sapiens
Source: Human Phenotype Ontology gene annotations

An increased thickness of the eyelid not related to acute inflammation.

Genes with this phenotype in their diseases (8):
- ANTXR1 (ANTXR cell adhesion molecule 1): GAPO syndrome (OMIM:230740, 2/2)
- BRAF (B-Raf proto-oncogene, serine/threonine kinase): cardiofaciocutaneous syndrome 1 (OMIM:115150, 13/17); LEOPARD syndrome 3 (OMIM:613707, 1/1); Noonan syndrome 7 (OMIM:613706, 2/5)
- DPYD (dihydropyrimidine dehydrogenase): Dihydropyrimidine dehydrogenase deficiency (ORPHA:1675, occasional)
- KRAS (KRas proto-oncogene, GTPase): cardiofaciocutaneous syndrome 1 (OMIM:115150, 13/17)
- MAP2K1 (mitogen-activated protein kinase kinase 1): cardiofaciocutaneous syndrome 1 (OMIM:115150, 13/17)
- MAP2K2 (mitogen-activated protein kinase kinase 2): cardiofaciocutaneous syndrome 1 (OMIM:115150, 13/17)
- NAA10 (N-alpha-acetyltransferase 10, NatA catalytic subunit): Ogden syndrome (OMIM:300855)
- TASP1 (taspase 1): Suleiman-El-Hattab syndrome (OMIM:618950, 3/4)

Identifier: HP:0030939
Synonyms: Eyelid thickening; Thick eyelids; Thickened but nonswollen eyelids; Thickened eyelid
Parent terms: is a Abnormal eyelid morphology
